Organism: Homo sapiens
Source: Harmonizome dataset Pathway Commons Protein-Protein Interactions
Set type: interacting protein
Association: protein-protein associations from low-throughput or high-throughput protein-protein interaction data
Measurement: association by data aggregation

Genes (99):
HNRNPR CENPB SRSF6 PRPF4 RBMX UBC DDX54 RRP1B CCDC137 POLR1B PSME3 COPS5 DDX21 CHTOP CLN8 LSM2 SRPK3 KRR1 PRPF3 FTSJ3 DHX9 SRSF4 SON SF3B4 PPAN
SRSF1 LONP1 PPIH YBX3 SRSF3 POLR1E NAA38 SNRPC EBNA1BP2 PDCD11 CCDC86 CSNK2A2 TBP RPF2 SRRM2 SNRNP70 SRRM1 U2AF1 RRN3 TAF1C TAF1A POLR1A DHX15 NOP2 SNRPA
TAF1B CUL3 EXOSC5 SNRPB PHF5A SART3 APP USP2 SUMO2 FRG1 LUC7L EXOSC1 LSM4 RBM39 SF3B5 NOP56 NUCLEOLIN TUT1 LLPH TAF1D NOP10 LSM7 CSNK2A1 POLR1F SRBD1
PRKRA HNRNPM CMSS1 GNL3 DDX47 STAU1 RSL1D1 PRPF31 MYBBP1A EIF6 CSNK2B NOC3L RBM34 SNRPD1 RMP64 SUMO1 GAR1 MEPCE IPO5 SNU13 POLR1C BRIX1 PRP4K LSM6

Gene list: RRP15
ribosomal RNA processing 15 homolog (S. cerevisiae). This gene encodes a protein that co-purifies with human nucleoli. A similar protein in budding yeast is a component of pre-60S ribosomal particles, and is required for the early maturation steps of the 60S subunit. [provided by RefSeq, Jul 2008] (NCBI Entrez Gene Database, 51018)
Link: http://www.ncbi.nlm.nih.gov/gene/51018
